GO term: positive regulation of lung ciliated cell differentiation
Species: Bos taurus
Database: Gene Ontology annotations
Description: Any process that activates or increases the frequency, rate or extent of lung ciliated cell differentiation.
Identifier: GO:1901248
Synonyms: up regulation of lung ciliated cell differentiation; up-regulation of lung ciliated cell differentiation; upregulation of lung ciliated cell differentiation
Parent terms: is a positive regulation of epithelial cell differentiation; is a positive regulation of multicellular organismal process; is a regulation of lung ciliated cell differentiation
Regulates: positively regulates lung ciliated cell differentiation
Aspect: biological process
Evidence codes: IEA electronic annotation

Genes annotated directly (1):
- FOXJ1 (forkhead box J1): involved in, IEA
